Organism: Mus musculus
Source: Gene Ontology annotations
Aspect: molecular function
Evidence codes: IBA biological aspect of ancestor; IDA direct assay; IEA electronic annotation; ISO sequence orthology

Genes annotated directly (3):
- Ube2l6 (ubiquitin-conjugating enzyme E2L 6): enables, IDA PMID:16139798; IBA; IEA; ISO
- Ube2e2 (ubiquitin-conjugating enzyme E2E 2): enables, IBA; IEA; ISO
- Ube2e1 (ubiquitin-conjugating enzyme E2E 1): enables, IBA; IEA; ISO

Further genes annotated to more specific terms (1):
- Herc6 (hect domain and RLD 6)

GO term: ISG15 transferase activity
Catalysis of the transfer of ISG15 from one protein to another via the reaction X-ISG15 + Y = Y-ISG15 + X, where both X-ISG15 and Y-ISG15 are covalent linkages.
Identifier: GO:0042296
Parent terms: is a ubiquitin-like protein transferase activity
Child terms with annotated genes: ISG15 conjugating enzyme activity (1); ISG15 ligase activity (1)
